Organism: Danio rerio
Source: ZFIN single-gene phenotypes, by affected structure or process
Aspect: biological process

Genes whose perturbation gives this phenotype (1):
- tph1b (tryptophan hydroxylase 1b): (decreased occurrence) tph1b<f234jy/f234jy> ZDB-PUB-190826-25

Further genes annotated to more specific terms (5):
bcl2l16 cox7a1 mcu pink1 ryk

Phenotype: calcium ion transmembrane transport
A process in which a calcium ion is transported from one side of a membrane to the other by means of some agent such as a transporter or pore.
Identifier: GO:0070588
Synonyms: calcium ion membrane transport; transmembrane calcium transport
Parent terms: is a calcium ion transport; is a monoatomic cation transmembrane transport
Child terms with annotated genes: mitochondrial calcium ion transmembrane transport (4); calcium ion transmembrane import into cytosol (1)
